Gene list: Juvenile Amyotrophic Lateral Sclerosis
Species: Homo sapiens
Database: Harmonizome dataset DisGeNET Gene-Disease Associations
Link: https://www.disgenet.org/browser/0/1/0/C3468114
Set type: disease
Association: gene-disease associations curated from genetic association studies
Measurement: genetic association by data aggregation from genome-wide association and other genetic association studies

Genes (14):
- STRADB (STE20 related adaptor beta)
- DDX46 (DEAD-box helicase 46)
- BSCL2 (BSCL2 lipid droplet biogenesis associated, seipin)
- SPG11 (SPG11 vesicle trafficking associated, spatacsin)
- DDX19A (DEAD-box helicase 19A)
- CLEC4C (C-type lectin domain family 4 member C)
- C19orf12 (chromosome 19 open reading frame 12)
- SETX (senataxin)
- TRAK2 (trafficking kinesin protein 2)
- GARS1 (glycyl-tRNA synthetase 1)
- DHX16 (DEAH-box helicase 16)
- ALS2 (alsin Rho guanine nucleotide exchange factor ALS2)
- FUS (FUS DNA/RNA binding protein)
- SIGMAR1 (sigma receptor chaperone 1)
